# leukotriene-A4 hydrolase activity

Organism: Candida tropicalis MYA-3404
Source: Gene Ontology annotations
Aspect: molecular function
Evidence codes: IEA electronic annotation

Catalysis of the reaction: H2O + leukotriene A(4) = leukotriene B(4).

Genes annotated directly (1):
- LKH1 (bifunctional aminopeptidase/epoxide hydrolase): enables, IEA

Identifier: GO:0004463
Parent terms: is a ether hydrolase activity
